Disease: Cerebrofaciothoracic dysplasia
Species: Homo sapiens
Database: Orphanet rare diseases and associated genes
Description: Cerebro-facio-thoracic dysplasia or Pascual-Castroviejo syndrome type 1 is a rare syndrome characterized by facial dysmorphism, intellectual deficit and costovertebral abnormalities.
Identifier: ORPHA:1394
Parent terms: is a Dysostosis with predominant vertebral and costal involvement; is a Multiple congenital anomalies/dysmorphic syndrome-intellectual disability; is a Genetic multiple congenital anomalies/dysmorphic syndrome-intellectual disability

Associated genes (1):
- TMCO1 (transmembrane and coiled-coil domains 1): disease-causing germline mutation(s) (loss of function), PMID:24194475
